Organism: Homo sapiens
Source: Harmonizome dataset PFOCR Pathway Figure Associations 2024
Set type: pathway
Association: protein-pathway associations extracted from figures in published literature
Measurement: association by literature curation

Genes (9):
MTIF2, MTIF3, NRF1, POLG, POLRMT, SIRT1, TFAM, TFB1M, TFB2M

Gene set: PMC10286596__F1
Mitochondrial biogenesis in neurons (Pathway Figure Optical Character Recognition, )
Study: PMC10286596
Link: https://pfocr.wikipathways.org/figures/PMC10286596__F1.html
